nuclear euchromatin
Homo sapiens, Harmonizome dataset COMPARTMENTS Text-mining Protein Localization Evidence Scores

The dispersed less dense form of chromatin in the interphase nucleus. It exists in at least two forms, a some being in the form of transcriptionally active chromatin which is the least condensed, while the rest is inactive euchromatin which is more condensed than active chromatin but less condensed than heterochromatin. (Gene Ontology, GO_0005719)

Set type: cellular component
Association: protein-cellular component associations from automated text-mining of biomedical literature
Measurement: association by text-mining

Genes (14):
GCM1 ALKBH1 EOMES IL33 NPPA FGF2 RLBP1 FGD1 HDAC4 FGFR1 SDF4 RHO HDAC9 NPS
